# positive regulation of dendritic cell cytokine production

Organism: Gallus gallus
Source: Gene Ontology annotations
Aspect: biological process
Evidence codes: IEA electronic annotation

Any process that activates or increases the frequency, rate, or extent of dendritic cell cytokine production.

Genes annotated directly (1):
- KIT (KIT proto-oncogene, receptor tyrosine kinase): involved in, IEA

Further genes annotated to more specific terms (2):
DDX1, DHX36

Identifier: GO:0002732
Synonyms: up regulation of dendritic cell cytokine production; up-regulation of dendritic cell cytokine production; upregulation of dendritic cell cytokine production
Parent terms: is a positive regulation of leukocyte mediated immunity; is a positive regulation of cytokine production involved in immune response; is a regulation of dendritic cell cytokine production
Regulates: positively regulates dendritic cell cytokine production
Child terms with annotated genes: positive regulation of myeloid dendritic cell cytokine production (2)
